Set: PMC8455365-mmc2.xlsx-Comparison-B2 UP
Species: Homo sapiens
Database: Enrichr library Rummagene signatures
Study: PMC8455365
Set type: gene sets mined from supplementary tables of open-access papers
Resource: https://rummagene.com/

Labelled up (140):
ADAM28, ADGRF1, ADGRG7, ADH1A, ADH1B, ADH1C, AKR1C1, AKR1C2, AKR1C3, AKR1C4, ALDH1A3, ANGEL2, ANXA10, ANXA13, ASL, B3GALT5, B4GALNT4, BCO2, CD36, CDNF, CEACAM1, CEACAM5, CEACAM6, CEACAM7, CHURC1,
CROT, CXCL5, CXCL6, CYP1A1, CYP2C18, CYP2C19, CYP2C9, DISP1, DMBT1, DNAJC15, DUOX2, DUSP4, ENPP1, ERAP1, FGF19, FMO5, FOLH1, FOLH1B, GALNT7, GATM, GBP1, GBP2, GBP3, GCNT1, GDA,
GSTM3, H2AC4, H2AC8, H2BC5, HLA-DRB1, HLA-DRB3, HLA-DRB4, HLA-DRB5, HNF4G, IGF2BP3, IGFBP3, IL20RA, IL33, IQGAP2, ISX, KCNJ13, KIZ, KLK10, KLK7, LGALS9, LGALS9B, LGALS9C, MAP9, MEGF8, MICAL3,
MMP28, MPC1, MS4A8, MTERF2, MYH10, NAPRT, NBEAL1, NDST1, NEXN, ONECUT2, PAX8, PBLD, PCDH7, PCSK5, PDE10A, PKIB, PLA2G2A, PLAC8, PLCE1, PLEC, PSG1, PSG3, PSG4, PSG6, PSG7,
PSG8, PSG9, RARRES1, RBKS, REC8, REG1A, REG1B, SACK1A, SACK1B, SGK2, SGPP2, SLC11A2, SLC6A20, SLFN12, SLFN12L, ST8SIA6, STAG1, SULT1A1, SULT1A2, SULT1A3, SULT1A4, SULT1B1, SYT12, TLR6, TM4SF4,
TMEM229A, TMPRSS3, TNFAIP2, TPPP, TRPM6, TSHZ2, VCAN, VLDLR, VSIR, XRCC4, ZBTB7C, ZNF267, ZNF431, ZNF836, ZNF841
